GO term: type 1 fibroblast growth factor receptor binding
Species: Canis lupus familiaris
Database: Gene Ontology annotations
Description: Binding to a type 1 fibroblast growth factor receptor (FGFR1).
Identifier: GO:0005105
Parent terms: is a fibroblast growth factor receptor binding
Aspect: molecular function
Evidence codes: IBA biological aspect of ancestor; IEA electronic annotation

Genes annotated directly (3):
- FGF17 (fibroblast growth factor 17): enables, IBA; IEA
- FGF23 (fibroblast growth factor 23): enables, IBA; IEA
- FGF8 (fibroblast growth factor 8): enables, IBA
